R7 cell development
Drosophila melanogaster, Gene Ontology annotations

The process whose specific outcome is the progression of the R7 photoreceptor over time, from its formation to the mature structure. The R7 photoreceptor is the last photoreceptor to develop in the ommatidium.

Identifier: GO:0045467
Parent terms: is a compound eye photoreceptor development; part of R7 cell differentiation
Aspect: biological process
Evidence codes: IEA electronic annotation; IGI genetic interaction; IMP mutant phenotype

Genes annotated directly (15):
- rau (rau): involved in, IMP PMID:24194583
- Lar (Leukocyte-antigen-related-like): involved in, IMP PMID:16864797; IMP PMID:18400161; IMP PMID:19889974
- bdl (borderless): involved in, IGI with tutl PMID:24174674; IMP PMID:24174674; IEA
- lz (lozenge): involved in, IMP PMID:20003234
- CadN (Cadherin-N): involved in, IMP PMID:17320070; IMP PMID:18400161; IMP PMID:18978776; IMP PMID:21835342; 1 more
- CadN2 (Cadherin-N2): involved in, IMP PMID:17320070; IEA
- tutl (turtle): involved in, IGI with bdl PMID:24174674; IMP PMID:24174674; IEA
- Ten-m (Tenascin major): involved in, IMP PMID:17685476
- seq (sequoia): involved in, IMP PMID:18978776
- Liprin-alpha (Liprin-alpha): involved in, IMP PMID:16864797
- RhoGAP100F (Rho GTPase activating protein at 100F): involved in, IMP PMID:23238725
- Rich (RIC1 homolog): involved in, IMP PMID:21835342
- ttk (tramtrack): involved in, IMP PMID:20003234
- Rab6 (Rab6): involved in, IMP PMID:21835342
- lola (longitudinals lacking): involved in, IMP PMID:18053694; IEA
